Organism: Homo sapiens
Source: Human Phenotype Ontology gene annotations

Genes with this phenotype in their diseases (1):
- CCN6 (cellular communication network factor 6): progressive pseudorheumatoid arthropathy of childhood (OMIM:208230)

Phenotype: Enlarged metacarpophalangeal joints
Identifier: HP:0006163
Parent terms: is a Abnormal phalangeal joint morphology of the hand
